microRNA set: LENG9
Species: Homo sapiens
Database: miEAA, miRTarBase mature

microRNAs (24):
- hsa-miR-4469
- hsa-miR-4659a-5p
- hsa-miR-4659b-5p
- hsa-miR-4769-3p
- hsa-miR-3182
- hsa-miR-4290
- hsa-miR-4727-5p
- hsa-miR-379-3p
- hsa-miR-582-3p
- hsa-miR-642a-5p
- hsa-miR-1291
- hsa-miR-6775-3p
- hsa-miR-6817-5p
- hsa-miR-328-3p
- hsa-miR-5001-3p
- hsa-miR-2276-5p
- hsa-miR-411-3p
- hsa-miR-6851-3p
- hsa-miR-877-3p
- hsa-miR-6738-3p
- hsa-miR-6892-3p
- hsa-miR-4667-3p
- hsa-miR-1470
- hsa-miR-335-5p
